Gene list: regulation of epidermal growth factor receptor signaling pathway (GO:0042058)
Species: Caenorhabditis elegans
Database: WormEnrichr library GO Biological Process AutoRIF Predicted zscore
Set type: genes predicted for the term from their co-expression with genes already linked to it

Genes (200):
vav-1, pqn-41, tbx-2, mtm-5, daf-1, syd-2, dys-1, flcn-1, mig-15, dep-1, sax-3, hmr-1, atf-6, efn-4, sdc-3, F39C12.1, miz-1, Y75B8A.6, pqn-80, tlp-1, B0198.3, atg-2, sdn-1, ncam-1, alg-1,
cst-1, C06B8.7, grdn-1, sam-10, mbk-2, baz-2, rig-1, syg-1, F53B3.5, magi-1, lgl-1, klp-20, F09C8.2, pxd-1, mig-10, rpm-1, jmjd-3.1, K09F5.6, gei-8, unc-5, scd-1, arrd-4, mel-11, hpk-1, cdh-3,
cdh-4, F13C5.2, sor-1, syg-2, bed-2, crb-1, vab-15, T26C12.3, lrch-1, lin-17, rho-1, sup-26, M02E1.1, W03G11.4, ZK287.1, dip-2, ttx-1, afd-1, hst-3.2, cls-3, zoo-1, nsy-1, R04E5.8, F14B4.1, F46H5.4,
mnp-1, pbrm-1, chd-3, frm-7, R03H10.2, C16H3.3, Y67D8C.9, wdfy-3, sup-37, ztf-6, eya-1, madd-2, cnt-2, let-19, zag-1, ldb-1, zfp-1, epc-1, dpy-27, lin-66, osg-1, spc-1, ttyh-1, pha-4, gei-4,
C34F6.9, coh-1, dpy-22, dpy-21, Y49A10A.2, daf-19, ncx-3, wnk-1, unc-73, pkn-1, lit-1, F57A8.1, pat-9, fln-2, cbp-1, let-526, gogo-1, K10C3.4, apb-1, ceh-20, vab-3, F20C5.6, dgn-1, F57G12.1, mab-20,
pis-1, W06H8.6, unc-84, F52G3.1, egl-27, lron-11, lin-59, dsh-1, ten-1, ceh-6, bet-1, ebax-1, C17H11.6, ajm-1, unc-34, bet-2, epg-7, F59C12.3, lrk-1, set-19, cdc-25.2, dlg-1, lrp-2, hmp-1, din-1,
jac-1, grk-1, F26F12.3, plx-2, ssl-1, fmil-1, nhr-25, F47G4.4, T09B4.5, pac-1, mec-8, tol-1, mig-38, set-16, alr-1, unc-6, C52B9.8, ptrn-1, ptp-3, unc-70, syd-9, ceh-27, Y64G10A.7, hlb-1, F07C6.4,
ddr-1, cam-1, nlr-1, daf-3, toca-1, K01A2.3, egl-30, myrf-2, irx-1, vab-1, pop-1, ddr-2, kal-1, pqn-15, unc-33, let-418, spat-3, ptp-1, sma-9, ced-11, igcm-3, C05A9.2, unc-44, chd-7, F33G12.6
